Panel: Intellectual disability syndromic and non-syndromic (part 2 of 10)
Species: Homo sapiens
Database: PanelApp Australia gene panels (green: diagnostic grade; amber: borderline; red: low evidence)
Description: This panel was created by merging the ID panels used by Genetic Health Queensland and by the Victorian Clinical Genetics Services. Discrepant gene classifications reviewed and resolved by Chirag Patel and Zornitza Stark. This is a consensus panel used by VCGS, GHQ and RMH. This panel has been compared against the Genomics England PanelApp Intellectual Disability panel, and all discrepancies have been resolved, with reciprocal reviews provided to Genomics England, 11/3/2020.
Parent terms: is a Neurology and neurodevelopmental disorders

Genes on the panel, continued:
- NKX2-1 (NK2 homeobox 1): green, (monoallelic; Choreoathetosis, hypothyroidism, and neonatal respiratory distress MIM#610978) PMID:10931427 PMID:27066577
- ST3GAL5: green, (biallelic; Salt and pepper developmental regression syndrome 609056; GM3 synthase deficiency, MONDO:0018274) PMID:15502825 PMID:22990144
- CNTN3: red, (biallelic; Neurodevelopmental disorder, MONDO:0700092, CNTN3-related) PMID:28600779
- PIGS: green, (biallelic; Glycosylphosphatidylinositol biosynthesis defect 18, MIM#	618143) PMID:30269814
- EIF5A: green, (monoallelic; Faundes-Banka syndrome, MIM# 619376; Intellectual disability) PMID:33547280
- FSCN1: red, (monoallelic; Neurodevelopmental disorder, MONDO:0700092, FSCN1-related) PMID:40874942
- ITGAV: green, (biallelic; Neurodevelopmental disorder with speech delay and behavioural abnormalities, MIM# 621372) PMID:39526957
- TKT: amber, (biallelic; Short stature, developmental delay, and congenital heart defects; OMIM #617044)
- AHDC1: green, (monoallelic; Xia-Gibbs syndrome, MIM# 615829; AHDC1-related intellectual disability, obstructive sleep apnoea, mild dysmorphism syndrome MONDO:0014358) PMID:24791903 PMID:27148574
- CEP55: green, (biallelic; Multinucleated neurons, anhydramnios, renal dysplasia, cerebellar hypoplasia, and hydranencephaly, MIM#	236500; Microcephaly) PMID:32100459
- MED23: green, (biallelic; syndromic intellectual disability MONDO:0000508) PMID:21868677 PMID:25845469
- SUCO: green, (biallelic; Syndromic disease (MONDO:0002254), SUCO-related) PMID:29620724 PMID:20440000
- FCSK: green, (biallelic; Congenital disorder of glycosylation with defective fucosylation 2, MIM# 618324) PMID:30503518 PMID:35718084
- MBTPS2: green, (x-linked; IFAP syndrome 1, with or without BRESHECK syndrome MONDO:0100213)
- CEP135: green, (biallelic; Microcephalic primordial dwarfism; Microcephaly 8, primary, autosomal recessive, 614673) PMID:30214071 PMID:22521416
- USP34: green, (monoallelic; Neurodevelopmental disorder, MONDO:0700092-USP34 related) PMID:42315110 PMID:39117575
- ST7: red, (unknown)
- KCNQ2: green, (monoallelic; Developmental and epileptic encephalopathy 7, MIM# 613720; Intellectual disability) PMID:33659638 PMID:33754465
- GRIN2B: green, (monoallelic; GRIN2B-related complex neurodevelopmental disorder MONDO:0700350; Developmental and epileptic encephalopathy 27 MIM#616139) PMID:28377535
- COG3: amber, (biallelic; Congenital disorder of glycosylation, type IIbb, MIM# 620546)
- MIDEAS: amber, (monoallelic; Neurodevelopmental disorder, MONDO:0700092, ELMSAN1-related)
- EMC10: green, (biallelic; Neurodevelopmental disorder with dysmorphic facies and variable seizures, MIM# 619264) PMID:33531666 PMID:35684946
- DHX9: green, (monoallelic; Intellectual developmental disorder, autosomal dominant 75, MIM# 620988) PMID:37467750
- TNR: green, (biallelic; Neurodevelopmental disorder, nonprogressive, with spasticity and transient opisthotonus, MIM# 619653; Spastic para- or tetraparesis) PMID:32099069
- FMN2 (formin 2): green, (biallelic; Intellectual developmental disorder, autosomal recessive 47, MIM#616193) PMID:25480035 PMID:32162566
- ADRA2B: red, (both monoallelic and biallelic; Cortical myoclonus and epilepsy; Intellectual disability) PMID:24114805 PMID:21937992
- MACROH2A1: amber, (monoallelic; Neurodevelopmental disorder, MONDO:0700092, MACROH2A1-related)
- CANT1: red, (biallelic; Desbuquois dysplasia 1, MIM# 251450)
- RPS23 (ribosomal protein S23): amber, (monoallelic; Brachycephaly, trichomegaly, and developmental delay, MIM# 617412) PMID:28257692
- GRIA3: green, (x-linked; Intellectual developmental disorder, X-linked, syndromic, Wu type (MIM#300699)) PMID:32977175 PMID:17989220
- ARSB: green, (biallelic; Mucopolysaccharidosis type VI (Maroteaux-Lamy), MIM# 253200; MONDO:0009661) PMID:11668612
- PPP3CA: green, (monoallelic; Arthrogryposis, cleft palate, craniosynostosis, and impaired intellectual development MIM#618265; Developmental and epileptic encephalopathy 91 MIM617711) PMID:29432562 PMID:32593294
- DMD: green, (x-linked; Duchenne muscular dystrophy MIM#310200)
- CLDN5: green, (monoallelic; Syndromic disorder, MONDO:0002254, CLDN5-related)
- KLHL13: green, (x-linked; Neurodevelopmental disorder, MONDO:0700092, KLHL13-related)
- CA5A: red, (biallelic; Hyperammonemia due to carbonic anhydrase VA deficiency, MIM# 615751) PMID:26913920
- NRROS: green, (biallelic; neurodegeneration; intracranial calcification) PMID:32197075 PMID:32100099
- GFM1: green, (biallelic; Leigh syndrome MONDO:0009723) PMID:25852744 PMID:31680380
- CPE: green, (biallelic; Intellectual developmental disorder and hypogonadotropic hypogonadism, MIM#	619326) PMID:26120850 PMID:32936766
- IMMP2L: red, (monoallelic; Autism) PMID:29788020 PMID:29152845
- KCTD3: green, (biallelic; Neurodevelopmental disorder MONDO:0700092, KCTD3-related) PMID:29406573
- RABGAP1: green, (biallelic; Neurodevelopmental disorder, RABGAP1-related,MONDO:0700092) PMID:36083289
- ST3GAL3 (ST3 beta-galactoside alpha-2,3-sialyltransferase 3): green, (biallelic; Intellectual disability, autosomal recessive 12 MIM# 611090) PMID:23252400 PMID:21907012
- ATXN10: red, (monoallelic; Spinocerebellar ataxia 10, MIM#603516)
- ATP8A2: green, (biallelic; Cerebellar ataxia, mental retardation, and dysequilibrium syndrome 4, MIM#615268) PMID:22892528 PMID:31612321
- LAS1L: green, (x-linked; Wilson-Turner syndrome, MIM# 309585) PMID:25644381 PMID:26358559
- GLDC: green, (biallelic; glycine encephalopathy MONDO:0011612) PMID:20301531
- SLC12A6 (solute carrier family 12 member 6): green, (biallelic; Agenesis of the corpus callosum with peripheral neuropathy, MIM# 218000) PMID:31439721 PMID:27485015
- HARS1: amber, (biallelic; multisystem ataxic syndrome; mild-severe intellectual disability) PMID:32333447
- TUBB3: green, (monoallelic; complex cortical dysplasia with other brain malformations 1 MONDO:0013541; Congenital fibrosis of extraocular muscles 3A, syndromic 1, with anosmia and developm) PMID:20829227
- WDR45B: green, (biallelic; Neurodevelopmental disorder with spastic quadriplegia and brain abnormalities with or without seizures, MIM# 617977) PMID:21937992 PMID:28503735
- DBT: green, (biallelic; Maple syrup urine disease, type II (MIM#248600))
- AKAP6: amber, (monoallelic; Neurodevelopmental disorder, MONDO:0700092, AKAP6-related) PMID:28600779
- KCNQ3: green, (monoallelic; Seizures, benign neonatal, 2, MIM# 121201) PMID:33337327 PMID:25524373
- CYFIP2: green, (monoallelic; Epileptic encephalopathy, early infantile, 65, MIM#618008; Intellectual disability) PMID:29534297 PMID:30664714
- DCTN4: amber, (monoallelic; Neurodevelopmental disorder, MONDO:0700092, DCTN4-related) PMID:42378292
- ARMC9: green, (biallelic; Joubert syndrome 30, MIM# 617622) PMID:28625504
- INTS11 (integrator complex subunit 11): green, (biallelic; Neurodevelopmental disorder with motor and language delay, ocular defects, and brain abnormalities, MIM# 620428)
- GLI3: green, (monoallelic; Greig cephalopolysyndactyly syndrome MONDO:0008287) PMID:20301619 PMID:20301638
- KMT5B: green, (monoallelic; Intellectual developmental disorder, autosomal dominant 51 MIM# 617788) PMID:25363768 PMID:28191889
- CEP152: green, (biallelic; Microcephaly 9, primary, autosomal recessive, MIM# 614852; MONDO:0013923) PMID:20598275 PMID:22775483
- ZNF699: green, (biallelic; DEGCAGS syndrome, MIM#	619488) PMID:33875846
- MCCC1: amber, (biallelic; 3-Methylcrotonyl-CoA carboxylase 1 deficiency MIM#210200; Organic acidurias) PMID:36822454 PMID:31730530
- FGFR1: green, (monoallelic; Hartsfield syndrome, MIM# 615465) PMID:23812909
- IMPA1: amber, (biallelic; Mental retardation, autosomal recessive 59, MIM#617323) PMID:26416544 PMID:30616629
- GJB1: red, (unknown; Charcot-Marie-Tooth neuropathy, X-linked dominant, 1, MIM#302800)
- NOTCH1: green, (monoallelic; Genetic cerebral small vessel disease (MONDO:0018787), NOTCH1-related) PMID:35947102
- SETBP1 (SET binding protein 1): green, (monoallelic; Schinzel-Giedion syndrome MONDO:0010010; complex neurodevelopmental disorder MONDO:0100038) PMID:28346496 PMID:21037274
- TTC8: green, (biallelic; Bardet-Biedl syndrome 8, MIM# 615985) PMID:14520415 PMID:19797195
- VPS45: red, (biallelic; Neutropenia, severe congenital, 5, autosomal recessive; OMIM #615285)
- HMGB1: green, (monoallelic; Developmental delay and microcephaly, no OMIM #)
- WDR26: green, (monoallelic; Skraban-Deardorff syndrome, MIM#617616) PMID:28686853 PMID:33506510
- TNPO2: green, (monoallelic; Intellectual developmental disorder with hypotonia, impaired speech, and dysmorphic facies, MIM# 619556)
- CDKL1: red, (monoallelic; Neurodevelopmental disorder, MONDO:0700092, CDKL1-related)
- FA2H: red, (biallelic; Spastic paraplegia 35, autosomal recessive, MIM#612319)
- MDH2: green, (biallelic; Developmental and epileptic encephalopathy 51 MIM#617339) PMID:27989324 PMID:34766628
- ARID1A: green, (monoallelic; Coffin-Siris syndrome 2 (MIM#614607)) PMID:23929686 PMID:22426308
- ESCO2: green, (biallelic; Roberts-SC phocomelia syndrome MONDO:0100253) PMID:20301332
- LAGE3: green, (x-linked; Galloway-Mowat syndrome 2, X-linked, MIM# 301006) PMID:28805828
- GTF3C3: green, (biallelic; Neurodevelopmental disorder with dysmorphic facies, brain anomalies, and seizures, MIM# 621201) PMID:28940097 PMID:28097321
- AGPAT3: amber, (biallelic; Neurodevelopmental disorder (MONDO#0700092), AGPAT3-related)
- TTC5: green, (biallelic; Neurodevelopmental disorder with cerebral atrophy and variable facial dysmorphism , MIM#619244; Central hypotonia) PMID:29302074 PMID:32439809
- DPYSL2: amber, (monoallelic; intellectual disability, MONDO:0001071, DPYSL2-related) PMID:27249678 PMID:35861646
- ZMIZ1: green, (monoallelic; Neurodevelopmental disorder with dysmorphic facies and distal skeletal anomalies; OMIM #618659)
- DPYS: green, (biallelic; Dihydropyrimidinuria, MIM#222748)
- GLUD1: red, (monoallelic; Hyperinsulinism-hyperammonemia syndrome, MIM#606762)
- RNF220: green, (biallelic; Leukodystrophy, hypomyelinating, 23, with ataxia, deafness, liver dysfunction, and dilated cardiomyopathy, MIM# 619688; Leukodystrophy) PMID:33964137 PMID:10881263
- STEEP1: green, (x-linked; Intellectual developmental disorder, X-linked 107, MIM# 301013) PMID:29374277
- SLC22A5: red, (unknown; Carnitine deficiency, systemic primary, MIM#212140)
- PCDH9 (protocadherin 9): red, (unknown)
- ZNF507: red, (unknown)
- ACTL6B: green, (both monoallelic and biallelic; Epileptic encephalopathy, early infantile, 76, MIM#	618468; Intellectual developmental disorder with severe speech and ambulation defects, MIM#	618470) PMID:31134736 PMID:31031012
- MPZ: red, (both monoallelic and biallelic (but biallelic mutations cause a more severe disease form); Various CMT types)
- MTRFR: green, (biallelic; hereditary spastic paraplegia 55 MONDO:0014020) PMID:24284555 PMID:20598281
- PRKACB: green, (monoallelic; Cardioacrofacial dysplasia 2, MONDO:0030877) PMID:33058759 PMID:39095811
- SOX9: amber, (monoallelic; campomelic dysplasia MONDO:0007251) PMID:20301724 PMID:26663529
- DPP6: red, (monoallelic; Intellectual disability, autosomal dominant 33 (MIM#616311)) PMID:23832105
- TRIM37: red, (biallelic; Mulibrey nanism; OMIM #253250)
- RTTN: green, (biallelic; Microcephaly, short stature, and polymicrogyria with seizures, MIM# 614833; Microcephalic primordial dwarfism due to RTTN deficiency MONDO:0018764) PMID:22939636 PMID:26608784
- MVK: green, (biallelic; Hyper-IgD syndrome (MIM#260920); Mevalonic aciduria (MIM#610377)) PMID:29047407 PMID:26409462
- TBCD: green, (biallelic; Encephalopathy, progressive, early-onset, with brain atrophy and thin corpus callosum, MIM#617193) PMID:27666370 PMID:27666374
- DOK7: red, (biallelic; Myasthenic syndrome, congenital, 10, MIM#254300)
- EBF3: green, (monoallelic; Hypotonia, ataxia, and delayed development syndrome, MIM# 617330) PMID:28017373 PMID:28017372
- ATXN7L3 (ataxin 7 like 3): green, (monoallelic; Harel-Tora neurodevelopmental syndrome, MIM# 621377)
- GRIK2: green, (both monoallelic and biallelic; Intellectual developmental disorder, autosomal recessive 6 MIM#611092; Neurodevelopmental disorder with impaired language and ataxia and with or without seizure) PMID:34375587 PMID:17847003
- FRMD4A: amber, (biallelic; Intellectual disability; microcephaly) PMID:25388005 PMID:30214071
- B3GALT6: amber, (biallelic; Ehlers-Danlos syndrome, spondylodysplastic type, 2, MIM#615349; Spondyloepimetaphyseal dysplasia with joint laxity, type 1, with or without fractures, MIM#27164)
- ARL13B: green, (biallelic; Joubert syndrome 8, MIM# 612291) PMID:18674751 PMID:25138100
- MMAB: green, (biallelic; Methylmalonic aciduria, vitamin B12-responsive, cblB type, MIM# 251110) PMID:20301409 PMID:37420116
- ADAM23: amber, (biallelic; Neonatal-onset developmental and epileptic encephalopathy, MONDO:0100455, ADAM23-related)
- ZNF865: amber, (monoallelic; ZNF865 associated neurodevelopmental disorder MONDO:0700092) PMID:40936200
- SCO2: green, (biallelic; Mitochondrial complex IV deficiency, nuclear type 2, MIM# 604377) PMID:10545952 PMID:10749987
- SYT1: green, (monoallelic; Baker-Gordon syndrome, MIM# 618218; MONDO:0033864)
- RAB14: amber, (monoallelic; Neurodevelopmental disorder MONDO:0700092, RAB14-related) PMID:33057194
- POLR3D: red, (biallelic; Leukodystrophy, MONDO:0019046, POLR3D-related) PMID:37915380
- PAX3: red, (monoallelic; Craniofacial-deafness-hand syndrome, MIM#122880; Waardenburg syndrome, type 1, MIM#193500)
- SOX11: green, (monoallelic; Intellectual developmental disorder with microcephaly and with or without ocular malformations or hypogonadotropic hypogonadism, MIM# 615866) PMID:24886874 PMID:33785884
- PTEN: green, (monoallelic; Cowden syndrome 1 MIM#158350; Macrocephaly/autism syndrome MIM#605309)
- LMNB1: green, (monoallelic; Microcephaly 26, primary, autosomal dominant, MIM# 619179; Global developmental delay, Intellectual disability, Microcephaly, Short stature, Seizures, Abnormali) PMID:32910914 PMID:33033404
- PPP2CA: green, (monoallelic; Neurodevelopmental disorder and language delay with or without structural brain abnormalities; OMIM #618354)
- SUPT6H: amber, (monoallelic; Neurodevelopmental disorder, MONDO:0700092, SUPT6H-related) PMID:41864309
- UROC1: red, (biallelic; Urocanase deficiency, MIM#276880) PMID:19304569 PMID:30619714
- MELK (maternal embryonic leucine zipper kinase): red, (monoallelic; Neurodevelopmental disorder, MONDO:0700092, MELK-related) PMID:41973119
- CNOT9: green, (monoallelic; neurodevelopmental disorder, MONDO:0700092)
- D2HGDH: green, (biallelic; D-2-hydroxyglutaric aciduria MIM#600721) PMID:15609246 PMID:16081310
- ITSN1: green, (monoallelic; neurodevelopmental disorder MONDO:0700092 ITSN1-related)
- RAB27A: red, (biallelic; Griscelli syndrome, type 2, MIM#607624)
- DNAJA1: red, (biallelic; Neurodevelopmental disorder, MONDO:0700092, DNAJA1-related) PMID:30972502
- GPC4: green, (x-linked; Keipert syndrome OMIM# 301026)
- BRIP1: amber, (biallelic; Fanconi anaemia, complementation group J, MIM# 609054)
- FBXO31: green, (both monoallelic and biallelic; Mental retardation, autosomal recessive 45, MIM#615979; Spastic-dystonic cerebral palsy, de novo dominant) PMID:24623383 PMID:32989326
- ITPA: green, (biallelic; Developmental and epileptic encephalopathy 35, MIM# 616647) PMID:26224535 PMID:19498443
- NGF: red, (biallelic; Neuropathy, hereditary sensory and autonomic, type V, MIM# 608654)
- LRPPRC: green, (biallelic; Mitochondrial complex IV deficiency, nuclear type 5, (French-Canadian), MIM#220111) PMID:21266382 PMID:8392290
- FBXO22: green, (biallelic; Neurodevelopmental disorder, MONDO:0700092, FBXO22-related)
- ANKH: red, (monoallelic; Craniometaphyseal dysplasia, MIM#123000)
- CEP41: green, (biallelic; Joubert syndrome 15, MIM# 614464) PMID:22246503
- MT-TW: green, (mitochondrial; Mitochondrial disease (MONDO:0044970), MT-TW-related) PMID:7695240 PMID:9266739
- PLXNA2: amber, (biallelic; Complex neurodevelopmental disorder, PLXNA2-related, MONDO:0100038) PMID:34327814
- SRRM4: green, (monoallelic; Neurodevelopmental disorder, MONDO:0700092, SRRM4-related) PMID:41958152
- POLR1A: green, (both monoallelic and biallelic; Acrofacial dysostosis, Cincinnati type MIM#616462; Leukodystrophy, hypomyelinating, 27, MIM# 620675)
- PUF60: green, (monoallelic; Verheij syndrome, MIM# 615583) PMID:28327570
- KIF2A: green, (monoallelic; Cortical dysplasia, complex, with other brain malformations 3, 615411) PMID:23603762 PMID:21594994
- POMK: green, (biallelic; Muscular dystrophy-dystroglycanopathy (congenital with brain and eye anomalies), type A, 12, MIM#615249)
- LINGO1: amber, (biallelic; Mental retardation, autosomal recessive 64, MIM#618103) PMID:28837161
- COG7: green, (biallelic; Congenital disorder of glycosylation, type IIe , MIM#608779) PMID:15107842 PMID:17356545
- LARP7: green, (biallelic; Alazami syndrome, MIM# 615071; Microcephalic primordial dwarfism, Alazami type MONDO:0014031) PMID:22865833 PMID:21937992
- TRIM71: green, (monoallelic; Congenital hydrocephalus 4 (MIM#618667)) PMID:29983323 PMID:32168371
- BCAS3: green, (biallelic; Hengel-Maroofian-Schols syndrome, MIM# 619641) PMID:34022130
- VPS26C: red, (biallelic; Neurodevelopmental disorder (MONDO:0700092), DSCR3-related)
- DMXL2: green, (biallelic; Epileptic encephalopathy, early infantile, 81, MIM#	618663) PMID:31688942 PMID:30237576
- IARS1: green, (biallelic; Growth retardation, impaired intellectual development, hypotonia, and hepatopathy, MIM#617093) PMID:27426735
- UGDH (UDP-glucose 6-dehydrogenase): green, (biallelic; Epileptic encephalopathy, early infantile, 84 - MIM #618792) PMID:32001716
- ZBTB7A: green, (monoallelic; Macrocephaly, neurodevelopmental delay, lymphoid hyperplasia, and persistent fetal hemoglobin (MIM#619769)) PMID:34515416 PMID:31645653
- ZDHHC15: red, (x-linked; Intellectual disability, X-linked 91, 300577) PMID:34345675 PMID:32989326
- BUB1: amber, (biallelic; Primary microcephaly-30 (MCPH30), MIM#620183) PMID:35044816 PMID:19772675
- KYNU (kynureninase): red, (unknown; Hydroxykynureninuria, MIM#236800) PMID:28792876 PMID:17334708
- FBXO28 (F-box protein 28): green, (monoallelic; Developmental and epileptic encephalopathy 100, MIM# 619777) PMID:33280099
- GOLGA2: green, (biallelic; Developmental delay with hypotonia, myopathy, and brain abnormalities, MIM 620240) PMID:26742501
- BBS9: green, (biallelic; Bardet-Biedl syndrome 9, MIM#615986; MONDO:0014437) PMID:16380913 PMID:22353939
- RPS28 (ribosomal protein S28): red, (monoallelic; Diamond Blackfan anemia 15 with mandibulofacial dysostosis, MIM#606164)
- NHLRC1: red, (biallelic; Epilepsy, progressive myoclonic 2B (Lafora), MIM#254780)
- ELP1: red, (biallelic; Neurodevelopmental disorder, MONDO:0700092, ELP1-related)
- TUBGCP4: amber, (biallelic; Microcephaly and chorioretinopathy, autosomal recessive, 3, 616335) PMID:25817018
- AP4M1: green, (biallelic; Spastic paraplegia 50, autosomal recessive, MIM# 612936) PMID:19559397 PMID:21937992
- APTX: red, (biallelic; Ataxia, early-onset, with oculomotor apraxia and hypoalbuminemia, MIM#208920)
- PPM1K: amber, (biallelic; Maple syrup urine disease, mild variant, MIM#615135) PMID:23086801 PMID:36706222
- PEX5: green, (biallelic; Peroxisome biogenesis disorder 2A (Zellweger) MIM#214110; Peroxisome biogenesis disorder 2B MIM#202370) PMID:20301621
- ACAT1: amber, (biallelic; Alpha-methylacetoacetic aciduria, MIM# 203750)
- MAPKAPK5: green, (biallelic; Neurocardiofaciodigital syndrome, MIM# 619869)
- AP3B1: green, (biallelic; Hermansky-Pudlak syndrome 2, MIM# 608233; MONDO:0011997) PMID:10024875 PMID:11809908
- TMPRSS7: red, (biallelic; Neurodevelopmental disorder, TMPRSS7-related) PMID:40796295
- TSEN15: green, (biallelic; Pontocerebellar hypoplasia, type 2F, 617026) PMID:27392077 PMID:30914295
- BLM: red, (biallelic; Bloom syndrome, MIM# 210900)
- PAX6: green, (monoallelic; Microphthalmia/coloboma 12, OMIM #120200) PMID:26130484 PMID:31700164
- PCDH19: green, (other; Developmental and epileptic encephalopathy 9 MIM#300088) PMID:28669061
- GLB1: green, (biallelic; GM1 gangliosidosis MONDO:0018149; mucopolysaccharidosis type 4B MONDO:0009660) PMID:24156116
- POU1F1: red, (both monoallelic and biallelic; Pituitary hormone deficiency, combined, 1, MIM# 613038)
- FBXL3: green, (biallelic; Intellectual developmental disorder with short stature, facial anomalies, and speech defects; OMIM #606220)
- HRAS: green, (monoallelic; Costello syndrome, MIM# 218040) PMID:16329078 PMID:16372351
- ASAH2: red, (biallelic; Neurodevelopmental disorder, MONDO:0700092) PMID:41808410
- PAH: green, (biallelic; Phenylketonuria, MIM#261600)
- LHX3: red, (biallelic; Pituitary hormone deficiency, combined, 3 (MIM#221750)) PMID:28302169
- DNMT3B: green, (biallelic; immunodeficiency-centromeric instability-facial anomalies syndrome 1 MONDO:0009454)
- KIF16B: red, (biallelic; Intellectual disability) PMID:29736960
- CLIC2: red, (x-linked; Intellectual disability, X-linked, syndromic 32, 300886) PMID:22814392 PMID:25927380
- XYLT1: green, (biallelic; Desbuquois dysplasia 2, MIM# 615777; Baratela-Scott syndrome) PMID:22711505
- PEX6: green, (both monoallelic and biallelic; Peroxisome biogenesis disorder 4A (Zellweger) MIM#614862; Peroxisome biogenesis disorder 4B MIM#614863) PMID:29220678 PMID:20301621
- ADGRB3: red, (biallelic; Intellectual disability) PMID:30659260 PMID:18628273
- H4C3: green, (monoallelic; Tessadori-van Haaften neurodevelopmental syndrome 1 MIM#619758) PMID:28920961 PMID:35202563
- PCDH15: red, (biallelic; Deafness, autosomal recessive 23, MIM#609533)
- EVC: red, (biallelic; Ellis-van Creveld syndrome, MIM#225500)
- PINK1: red, (both monoallelic and biallelic; Parkinson disease 6, early onset, MIM#605909)
- HNRNPR: green, (monoallelic; Neurodevelopmental disorder with dysmorphic facies and skeletal and brain abnormalities, MIM# 620073) PMID:31079900
- H3-3B: green, (monoallelic; Bryant-Li-Bhoj neurodevelopmental syndrome 2 MIM#619721) PMID:33268356
- PPT1: green, (biallelic; Ceroid lipofuscinosis, neuronal, 1 MIM#256730) PMID:7637805 PMID:9425237
- RNASEH2A: green, (biallelic; Aicardi-Goutieres syndrome 4, MIM# 610333)
- ZNF81: red, (x-linked; X-linked intellectual disability MONDO:0100284) PMID:15121780
- CUL4B: green, (x-linked; Mental retardation, X-linked, syndromic 15 (Cabezas type), MIM# 300354) PMID:17236139 PMID:19377476
- EP400: green, (biallelic; neurodevelopmental disorder with or without early-onset generalized epilepsy - MONDO:0030930) PMID:39708813
- ADSL: green, (biallelic; Adenylosuccinase deficiency, MIM# 103050)
- VPS13B: green, (biallelic; Cohen syndrome MONDO:0008999) PMID:20301655
- ALKBH8: green, (biallelic; Intellectual developmental disorder, autosomal recessive 71, MIM#618504) PMID:31079898
- HDAC4: green, (monoallelic; Neurodevelopmental disorder with central hypotonia and dysmorphic facies MIM#619797; Brachydactyly mental retardation syndrome) PMID:24715439 PMID:20691407
- DLG2: amber, (monoallelic; Intellectual disability (MONDO#0001071), DLG2-related)
- PIGA: green, (x-linked; Multiple congenital anomalies-hypotonia-seizures syndrome 2, MIM# 300868, MONDO:0010466; Neurodevelopmental disorder with epilepsy and haemochromatosis, MIM# 30) PMID:22305531 PMID:24357517
- ATP6V0A2: green, (biallelic; Cutis laxa, autosomal recessive, type IIA, MIM# 219200; Wrinkly skin syndrome, MIM#278250)
- COX4I1: green, (biallelic; Mitochondrial complex IV deficiency, nuclear type 16, MIM#619060) PMID:28766551 PMID:22592081
- WDR4: green, (biallelic; Galloway-Mowat syndrome 6, OMIM #618347; Microcephaly, growth deficiency, seizures, and brain malformations, OMIM #618346) PMID:26416026 PMID:30079490
- NHEJ1: red, (biallelic; Severe combined immunodeficiency with microcephaly, growth retardation, and sensitivity to ionizing radiation, MIM#611291) PMID:16439204
- ATP6V0A1: green, (both monoallelic and biallelic; Developmental and epileptic encephalopathy 104 MIM#619970; Neurodevelopmental disorder with epilepsy and brain atrophy MIM#619971) PMID:30842224 PMID:33057194
- TUFM: amber, (biallelic; Combined oxidative phosphorylation deficiency 4; OMIM #610678) PMID:17160893
- BMAL1: green, (monoallelic; Neurodevelopmental disorder, MONDO:0700092, BMAL1-related)
- KDM5A: green, (both monoallelic and biallelic; Neurodevelopmental disorder MONDO:0700092, KDM5A-related; El Hayek-Chahrour neurodevelopmental syndrome, MIM# 620820) PMID:21937992 PMID:33350388
- RHOBTB2: green, (both monoallelic and biallelic; Epileptic encephalopathy, early infantile, 64, MIM#618004) PMID:29768694 PMID:29276004
- CNKSR1: amber, (biallelic; Neurodevelopmental disorder, MONDO:0700092, CNKSR1-related) PMID:30450701 PMID:30237576
- KCNC2: green, (monoallelic; Developmental and epileptic encephalopathy 103, MIM# 619913) PMID:32392612 PMID:31972370
- KIFBP: green, (biallelic; Goldberg-Shprintzen megacolon syndrome	609460)
- CTNNA2: green, (biallelic; Cortical dysplasia, complex, with other brain malformations 9, MIM#618174) PMID:30013181
- CHD9 (chromodomain helicase DNA binding protein 9): red, (monoallelic; Neurodevelopmental disorder, MONDO:0700092, CHD9-related) PMID:42640505 PMID:35183220
- PUS7: green, (biallelic; Intellectual developmental disorder with abnormal behavior, microcephaly, and short stature; OMIM #618342) PMID:30778726
- SLC7A7: red, (biallelic; Lysinuric protein intolerance, MIM# 222700)
- TMEM106B: green, (monoallelic; Leukodystrophy, hypomyelinating, 16 (MIM #617964)) PMID:29186371 PMID:29444210
- CC2D1A: green, (biallelic; Autosomal recessive mental retardation, (MIM#608443)) PMID:25066123
- HS2ST1: green, (biallelic; Neurofacioskeletal syndrome with or without renal agenesis, MIM#619194; Intellectual disability) PMID:33159882
- ATP1A3: green, (monoallelic; ATP1A3-associated neurological disorder, MONDO:0700002)
- DHCR24 (24-dehydrocholesterol reductase): green, (biallelic; Desmosterolosis, MONDO:0011217)
- TRPC5: amber, (x-linked; Neurodevelopmental disorder, MONDO:0700092, TRPC5-related) PMID:36323681 PMID:24817631
- AKT3: green, (monoallelic; Megalencephaly-polymicrogyria-polydactyly-hydrocephalus syndrome 2, MIM# 615937) PMID:22729224 PMID:22729223
- ABI2: amber, (monoallelic; Neurodevelopmental disorder, MONDO:0700092, ABI2-related) PMID:40475134
- GIGYF1: green, (monoallelic; Autism spectrum disorder (MONDO:0005258), GIGYF1-related) PMID:33057194 PMID:35917186
- METTL5: green, (biallelic; Intellectual developmental disorder, autosomal recessive 72, MIM#	618665) PMID:29302074 PMID:31564433
- RLIM: green, (x-linked; Tonne-Kalscheuer syndrome, MIM# 300978) PMID:29728705 PMID:25735484
- GOSR2: red, (biallelic; Epilepsy, progressive myoclonic 6, MIM#614018)
- CUL1: green, (monoallelic; Neurodevelopmental disorder, MONDO:0700092, CUL1-related)
- WWOX: green, (biallelic; developmental and epileptic encephalopathy, 28 MONDO:0014533; autosomal recessive spinocerebellar ataxia 12 MONDO:0013687) PMID:25411445 PMID:24369382
- NPTN: green, (monoallelic; neurodevelopmental disorder, MONDO:0700092) PMID:42387534
- EIF2B1: red, (biallelic; Leukoencephalopathy with vanishing white matter, MIM#603896)
- ZFHX4: green, (monoallelic; neurodevelopmental disorder, ZFHX4-related (MONDO:0700092)) PMID:33057194 PMID:24038936
- TBC1D20: green, (biallelic; Warburg micro syndrome 4; OMIM #615663)
- NDUFB3: amber, (biallelic; Mitochondrial complex I deficiency, nuclear type 25, MIM#618246) PMID:22277967 PMID:22499348
- CNTN6: red, (monoallelic; Neurodevelopmental disorder, MONDO:0700092, CNTN6-related) PMID:30836150 PMID:28641109
- DDX11: green, (biallelic; Warsaw breakage syndrome, MONDO:0013252)
- CTNNB1: green, (monoallelic; Neurodevelopmental disorder with spastic diplegia and visual defects , MIM#615075) PMID:23033978 PMID:24614104
- SIK1: green, (monoallelic; Developmental and epileptic encephalopathy 30, MIM#616341; developmental and epileptic encephalopathy, MONDO#0100062) PMID:25839329 PMID:27966542
- PGM3: green, (biallelic; Immunodeficiency 23, MIM# 615816; PGM3-CDG, MONDO:0014353) PMID:30578875 PMID:31231132
- SPTBN4: green, (biallelic; Neurodevelopmental disorder with hypotonia, neuropathy, and deafness MIM#617519) PMID:28540413 PMID:29861105
- HEXA (hexosaminidase subunit alpha): green, (biallelic; Tay-Sachs disease MONDO:0010100) PMID:20301397
- ALG13: green, (x-linked; Congenital disorder of glycosylation, type Is (MIM# 300884)) PMID:23033978 PMID:23934111
- ARID2: green, (monoallelic; Coffin-Siris syndrome 6, MIM#	617808) PMID:26238514 PMID:30838730
- THRA: green, (monoallelic; Hypothyroidism congenital nongoitrous 6 (MIM 614450)) PMID:22494134 PMID:23940126
- LGI4: red, (biallelic; Arthrogryposis multiplex congenita, neurogenic, with myelin defect, MIM#617468)
- DHPS (deoxyhypusine synthase): green, (biallelic; Neurodevelopmental disorder with seizures and speech and walking impairment, MIM#618480) PMID:30661771
- SELENON: red, (both monoallelic and biallelic (but biallelic mutations cause a more severe disease form); Muscular dystrophy, rigid spine, 1, MIM# 602771; Myopathy, congenital, with fiber-type disproportion, MIM# 255310)
- AFF3: green, (both monoallelic and biallelic; KINSSHIP syndrome, MIM# 619297; Neurodevelopmental disorder, MONDO:0700092, AFF3-related) PMID:31388108 PMID:33961779
- CECR2 (CECR2 histone acetyl-lysine reader): green, (monoallelic; Neurodevelopmental disorder, MONDO:0700092, CECR2-related; neural tube defects, susceptibility to MONDO:0020705, CECR2-related) PMID:41964217 PMID:37424722
- MCPH1: green, (biallelic; Microcephaly 1, primary, autosomal recessive, MIM# 251200; MONDO:0009617) PMID:12046007 PMID:15199523
- POLR1C (RNA polymerase I and III subunit C): green, (biallelic; Leukodystrophy, hypomyelinating, 11, MIM#	616494) PMID:26151409
- DCX: green, (x-linked; Lissencephaly, X-linked, MIM# 300067; Subcortical laminal heterotopia, X-linked 300067) PMID:26743950 PMID:11468322
- MEPCE: red, (monoallelic; Intellectual disability; seizures)
- LINS1: green, (biallelic; Intellectual developmental disorder, autosomal recessive 27, MIM# 614340) PMID:32802957 PMID:34450347
